ASB1
Homo sapiens, miEAA, miRTarBase mature

microRNAs (31):
- hsa-miR-106b-5p
- hsa-miR-10a-5p
- hsa-miR-1206
- hsa-miR-124-5p
- hsa-miR-17-5p
- hsa-miR-181a-5p
- hsa-miR-181b-5p
- hsa-miR-181c-5p
- hsa-miR-181d-5p
- hsa-miR-1827
- hsa-miR-20a-5p
- hsa-miR-20b-5p
- hsa-miR-3140-3p
- hsa-miR-335-5p
- hsa-miR-4255
- hsa-miR-4316
- hsa-miR-4493
- hsa-miR-4528
- hsa-miR-4779
- hsa-miR-505-3p
- hsa-miR-519d-3p
- hsa-miR-548az-5p
- hsa-miR-548t-5p
- hsa-miR-605-3p
- hsa-miR-6126
- hsa-miR-6853-3p
- hsa-miR-6864-5p
- hsa-miR-6874-5p
- hsa-miR-7106-5p
- hsa-miR-765
- hsa-miR-93-5p
